TET2 (Homo sapiens): relations recorded in MSigDB transcription factor motif sets

TET2 has its expression controlled by AR; CUX1; FOXA1; FOXD1; FOXF2; FOXO1; GFI1; HIF1A; HNF1A; LEF1; MAX; MEIS1; MYC; MYCN; NR3C1; POU2F1; SMAD4; SP1; STAT5B; YY1.